# PMC3118679__F6

Organism: Homo sapiens
Source: Harmonizome dataset PFOCR Pathway Figure Associations 2023
Set type: pathway

Overall results depicted in the networks of AA and glucose transporters and mTOR, Jak2-Stat5, insulin, and AMPK signaling with log2 fold change at 15 relative to -15 d postpartum (Pathway Figure Optical Character Recognition, )

Genes (20):
EBP, EEF2, EEF2K, ELF3, INSR, JAK2, LALBA, LARS1, LARS2, MAPK14, MTOR, RHEB, RPL22, RPL23, RPL4, RPS6, RS1, SLC2A1, TSC1, TSC2

Study: PMC3118679
Link: https://pfocr.wikipathways.org/figures/PMC3118679__F6.html
